Relations of Homo sapiens ARHGAP44 in MSigDB transcription factor motif sets, through Pathway Commons

ARHGAP44 has its expression controlled by ATF2; CDC5L; DBP; E4F1; FOXA1; GTF2A1; GTF2A2; HLF; KLF12; LHX3; MAX; MAZ; MYC; MYOD1; NFIL3; NR3C1; OR5I1; PAX4; POU1F1; RELA; REPIN1; RFX1; STAT5A; TAL1; TCF3.
ARHGAP44 has its expression controlled by TCF4; TP53; VSX1; ZBTB14; ZEB1.